Organism: Homo sapiens
Source: ChEA3 tissue library, all tissues
Content: genes co-expressed with the factor in samples of this tissue

Co-expressed genes (300):
EEF1DP2, RP11-77K12.1, RBP3, IMPG2, SPRY3, EIF1P7, RPL21P11, RP11-649E7.8, MYCN, GNB3, KB-226F1.4, EIF4EBP3, GNAS, CIMAP1C, FAAHP1, CCDC177, CTD-2503O16.1, CDH12P1, CDH12P3, RP11-974F13, TRPV1, NBAS, MICOS10P3, RP11-512F24.1, RPSAP61,
NRL, SMC6, RXRG, AC138645.1, KCNV2, CDH12P4, RBFOX1, HDAC1P2, AP000641.1, FKBP1B, SNRPCP6, MAGEB10, GEN1, CRTAC1, SLC1A7, RP11-367E12.4, PDC, ZCWPW1, EFL1, EGFLAM, AC126544.4, PCARE, PLGLA, PNISR, RP11-941H19.1,
TUBAP2, PHF21B, CYCSP45, RP11-731J8.1, PDE6H, RPP14, RP11-927P21.9, ABCB9, RP9P, CTD-3141N22.1, TTC9B, PCDHA14, DNAJC1, ZNF584, FAM229B, AC008074.1, CDH22, RP11-6C10.1, RP11-706O15.8, AF277315.13, RP11-270C12.3, RP11-22C11.1, FAM171A1, AC093106.6, SH2B2,
UFL1, RP11-715I4.1, RP11-490D19.8, RP11-390M11.1, PALM3, LIAS, RP11-691N7.6, RD3, DGCR5, KCNK7, GHDC, VSX2, CCT6P2, EIF4HP2, LRRC4C, AC017078.1, GDAP1L1, KLHL32, ADAMTS13, ZNF767P, ZNF256, RPL23AP89, BANF2, HSP90AB2P, USH2A,
RAB5IF, RPL21P65, CCHCR1, RAB39B, TMSB10P2, RP11-134K13.2, RP1-52D1.1, EYS, INA, STMN2, RP11-341N2.5, HSPD1P16, TULP1, DDX1, CNRIP1, SPRED3, DPYSL4, TRAPPC9, RPSAP7, CDHR1, SFT2D3, RPL23AP24, AC012501.3, RPS15P9, RPL21P104,
EIF2B5, MYO16, LYSMD1, SHF, SERGEF, VSTM2L, MED22, ACTG1P17, GABRR1, ANO2, TMEM44, ATP5MJ, OTX2, DROSHA, GAPDHP31, ZDHHC22, TIGD2, EIF1P5, VDAC2P1, RORB, PSMC1P8, RPS24P7, NKX6-1, RPL30P3, ZNF177,
ANKRD33B, RPS16P8, MCPH1, RBM10, AC105402.2, RP11-170N16.2, TUBB8P2, POMGNT2, B3GAT2, NEUROD4, SPA17, RP11-481H12.1, RPSAP1, RP13-395E19.4, UBE2A, MYO6, GALNTL6, HNRNPA3P13, BAK1, RP11-974F13.1, RP13-650G11.1, RPL26P3, SMIM10L2B, TSHZ3, ZXDC,
ONECUT2, RP11-267J23.1, ZNF727, EIF2S2P3, PPP4R4, MCC, IFI27L2, EPHA8, DNASE1, E2F4, ATP5F1EP2, PLCH2, PCBP4, SPRTN, NOC4L, FSCN1P1, RP11-230C9.1, NELL1, GRAMD4P7, RPL21P131, EXOSC8, RPL21P17, DNLZ, PPIAP32, ZKSCAN7,
AC079150.2, CTD-2046J7.1, RPL5P25, MTCO1P14, RPL36AP13, FRMD1, MXI1, CALM1P2, RPL21P110, AC092570.3, RPL12P26, NDUFAF6, EN1, RP11-309P22.1, AC005229.5, CFDP1, RP11-392O18.2, AC009414.1, AC007387.2, SAMD14, RNF121, RPS4XP4, ZNF618, SLC35A1, DHX32,
PSPC1, EEF1A1P41, RP11-367O10.1, STOX2, KCNS2, RP3-426I6.2, CILK1, HMX1, GSG1, RPRM, DYNLL1P3, RP11-159D12.5, HMGB3P1, AF224669.3, SCRG1, RP11-889L3.4, GAPDHP27, CTA-242H14.1, COPS2, ZNF534, RPL7P55, AC017079.4, TMEM170B, RP11-402G3.4, HMGB1P14,
RP4-545C24.5, AC005017.2, CTD-2299E8.1, RP11-297B17.2, RP11-226L15.1, ARPC3P5, RPL12P19, KDM3B, AC105052.1, RPL36AP10, RP11-497K15.1, CDC42P4, TNRC6A, RPS7P12, RP4-535B20.2, AC133141.1, RPSAP5, ZNF879, AC104978.1, NEDD8, CKMT1B, PRPSAP2, RP5-1118D24.2, TPT1P1, SLC35E2B,
ISCA1P1, AMER2, RPL34P1, RP11-61F5.1, RUMY3, RP11-299L17.1, DISP3, MSRA, PTPN3, SGIP1, AC007383.6, ARFGEF1, PTMAP4, RP11-322E11.1, PRMT8, HOXB8, RPL21P41, RPSAP10, UBE2R2, RP11-111M22.2, AC013404.1, COX7A2, ACAT2, HMGB3P22, RP5-1106E3.1

Transcription factor: LHX3 (LIM homeobox 3)
